Organism: Homo sapiens
Source: Human Phenotype Ontology gene annotations

Genes with this phenotype in their diseases (1):
- STK11 (serine/threonine kinase 11): Peutz-Jeghers syndrome (OMIM:175200, 12/12)

Phenotype: Oral melanotic macule
Flat, distinct, discolored area of oral mucosal membrane less than 1 cm wide not associated with a change in the thickness or texture of the affected mucosal membrane. The lesions are small, solitary, well-circumscribed and often uniformly pigmented.
Identifier: HP:0032451
Synonyms: Melanotic macule of oral mucosa
Parent terms: is a Abnormal pigmentation of the oral mucosa
